Phenotype: Pancreatitis
Species: Homo sapiens
Database: Human Phenotype Ontology gene annotations
Description: The presence of inflammation in the pancreas.
Identifier: HP:0001733
Synonyms: Pancreatic inflammation
Parent terms: is a Abnormality of pancreas physiology; is a Increased inflammatory response
Child terms with annotated genes: Acute pancreatitis (12); Chronic calcifying pancreatitis (2); Chronic pancreatitis (6); Recurrent pancreatitis (26)

Genes with this phenotype in their diseases (76):
- ABCB4 (ATP binding cassette subfamily B member 4): Low phospholipid-associated cholelithiasis (ORPHA:69663, occasional); gallbladder disease 1 (OMIM:600803)
- ACTG2 (actin gamma 2, smooth muscle): visceral myopathy 1 (OMIM:155310, occasional)
- AIRE (autoimmune regulator): autoimmune polyendocrine syndrome type 1 (OMIM:240300, 1/1)
- ALMS1 (ALMS1 centrosome and basal body associated protein): Alström syndrome (ORPHA:64, very rare)
- AP2S1 (adaptor related protein complex 2 subunit sigma 1): familial hypocalciuric hypercalcemia 3 (OMIM:600740)
- APC (APC regulator of Wnt signaling pathway): Familial adenomatous polyposis (ORPHA:733, very rare)
- APOC2 (apolipoprotein C2): familial apolipoprotein C-II deficiency (OMIM:207750, 5/8)
- ATP7B (ATPase copper transporting beta): Wilson disease (ORPHA:905, occasional)
- ATP8B1 (ATPase phospholipid transporting 8B1): benign recurrent intrahepatic cholestasis 1 (OMIM:243300)
- BCKDHA (branched chain keto acid dehydrogenase E1 subunit alpha): maple syrup urine disease type 1A (OMIM:248600)
- C4A (complement C4A (Chido/Rodgers blood group)): Behçet disease (ORPHA:117, occasional)
- CASR (calcium sensing receptor): familial hypocalciuric hypercalcemia 1 (OMIM:145980)
- CBS (cystathionine beta-synthase): Homocystinuria due to cystathionine beta-synthase deficiency (ORPHA:394, occasional); classic homocystinuria (OMIM:236200)
- CCR1 (C-C motif chemokine receptor 1): Behçet disease (ORPHA:117, occasional)
- CDC73 (cell division cycle 73): Parathyroid carcinoma (ORPHA:143, occasional); Hyperparathyroidism-jaw tumor syndrome (ORPHA:99880, occasional)
- CFTR (CF transmembrane conductance regulator): hereditary chronic pancreatitis (OMIM:167800); cystic fibrosis (OMIM:219700, 2/21)
- CIDEC (cell death inducing DFFA like effector c): CIDEC-related familial partial lipodystrophy (ORPHA:435651, very frequent)
- CRELD1 (CRELD disulfide isomerase 1): Jeffries-Lakhani neurodevelopmental syndrome (OMIM:620771, 1/18)
- CTLA4 (cytotoxic T-lymphocyte associated protein 4): Granulomatosis with polyangiitis (ORPHA:900, occasional)
- CTRC (chymotrypsin C): hereditary chronic pancreatitis (OMIM:167800)
- ERAP1 (endoplasmic reticulum aminopeptidase 1): Behçet disease (ORPHA:117, occasional)
- ESAM (endothelial cell adhesion molecule): neurodevelopmental disorder with intracranial hemorrhage, seizures, and spasticity (OMIM:620371, 1/1)
- ETFA (electron transfer flavoprotein subunit alpha): multiple acyl-CoA dehydrogenase deficiency (OMIM:231680, 1/4)
- ETFB (electron transfer flavoprotein subunit beta): multiple acyl-CoA dehydrogenase deficiency (OMIM:231680, 1/4)
- ETFDH (electron transfer flavoprotein dehydrogenase): multiple acyl-CoA dehydrogenase deficiency (OMIM:231680, 1/4)
- FAS (Fas cell surface death receptor): Behçet disease (ORPHA:117, occasional)
- FCGR2A (Fc gamma receptor IIa): cystic fibrosis (OMIM:219700, 2/21)
- FLI1 (Fli-1 proto-oncogene, ETS transcription factor): Peripheral primitive neuroectodermal tumor (ORPHA:370348, occasional)
- G6PC1 (glucose-6-phosphatase catalytic subunit 1): glycogen storage disease due to glucose-6-phosphatase deficiency type IA (OMIM:232200)
- GNA11 (G protein subunit alpha 11): familial hypocalciuric hypercalcemia 2 (OMIM:145981)
- GNAS (GNAS complex locus): McCune-Albright syndrome (ORPHA:562, occasional)
- GPR35 (G protein-coupled receptor 35): Primary sclerosing cholangitis (ORPHA:171, occasional)
- HLA-B (major histocompatibility complex, class I, B): Stevens-Johnson syndrome (ORPHA:36426, occasional); Behçet disease (ORPHA:117, occasional)
- HLA-DPA1 (major histocompatibility complex, class II, DP alpha 1): Granulomatosis with polyangiitis (ORPHA:900, occasional)
- HLA-DPB1 (major histocompatibility complex, class II, DP beta 1): Granulomatosis with polyangiitis (ORPHA:900, occasional)
- IFNGR1 (interferon gamma receptor 1): Behçet disease (ORPHA:117, occasional)
- IFT172 (intraflagellar transport 172): Bardet-Biedl syndrome 20 (OMIM:619471, 1/2)
- IKZF1 (IKAROS family zinc finger 1): Stevens-Johnson syndrome (ORPHA:36426, occasional)
- IL10 (interleukin 10): Behçet disease (ORPHA:117, occasional)
- IL12A (interleukin 12A): Behçet disease (ORPHA:117, occasional)
- IL12A-AS1 (IL12A antisense RNA 1): Behçet disease (ORPHA:117, occasional)
- IL23R (interleukin 23 receptor): Behçet disease (ORPHA:117, occasional)
- KLRC4 (killer cell lectin like receptor C4): Behçet disease (ORPHA:117, occasional)
- LMF1 (lipase maturation factor 1): lipase deficiency, combined (OMIM:246650, 1/1)
- LMNA (lamin A/C): Autosomal semi-dominant severe lipodystrophic laminopathy (ORPHA:280365, occasional); Familial partial lipodystrophy, Köbberling type (ORPHA:79084, occasional); familial partial lipodystrophy, Dunnigan type (OMIM:151660, 18/117); 1 more
- MEFV (MEFV innate immunity regulator, pyrin): Familial Mediterranean fever (ORPHA:342, occasional); Behçet disease (ORPHA:117, occasional)
- MMUT (methylmalonyl-CoA mutase): Vitamin B12-unresponsive methylmalonic acidemia type mut0 (ORPHA:289916, occasional); methylmalonic aciduria due to methylmalonyl-CoA mutase deficiency (OMIM:251000); Vitamin B12-unresponsive methylmalonic acidemia type mut- (ORPHA:79312, occasional)
- MPV17 (mitochondrial inner membrane protein MPV17): mitochondrial DNA depletion syndrome 6 (hepatocerebral type) (OMIM:256810, 2/7)
- MST1 (macrophage stimulating 1): Primary sclerosing cholangitis (ORPHA:171, occasional)
- NADK2 (NAD kinase 2, mitochondrial): Progressive encephalopathy with leukodystrophy due to DECR deficiency (ORPHA:431361, frequent)
- NDUFS3 (NADH:ubiquinone oxidoreductase core subunit S3): mitochondrial complex I deficiency, nuclear type 8 (OMIM:618230)
- NFS1 (NFS1 cysteine desulfurase): combined oxidative phosphorylation deficiency 52 (OMIM:619386, 1/3)
- PAN2 (poly(A) specific ribonuclease subunit PAN2): developmental delay with variable cardiac and renal congenital anomalies and dysmorphic facies (OMIM:621384, 1/1)
- PCCA (propionyl-CoA carboxylase subunit alpha): propionic acidemia (OMIM:606054)
- PCCB (propionyl-CoA carboxylase subunit beta): propionic acidemia (OMIM:606054)
- PDE11A (phosphodiesterase 11A): pigmented nodular adrenocortical disease, primary, 2 (OMIM:610475, 1/4)
- PNPLA2 (patatin like domain 2, triacylglycerol lipase): Primary triglyceride deposit cardiomyovasculopathy (ORPHA:565612, occasional)
- PPARG (peroxisome proliferator activated receptor gamma): PPARG-related familial partial lipodystrophy (ORPHA:79083, occasional)
- PRSS1 (serine protease 1): hereditary chronic pancreatitis (OMIM:167800)
- PRSS2 (serine protease 2): hereditary chronic pancreatitis (OMIM:167800)
- PRTN3 (proteinase 3): Granulomatosis with polyangiitis (ORPHA:900, occasional)
- PTPN22 (protein tyrosine phosphatase non-receptor type 22): Granulomatosis with polyangiitis (ORPHA:900, occasional)
- SEMA4D (semaphorin 4D): Primary sclerosing cholangitis (ORPHA:171, occasional)
- SLC25A13 (solute carrier family 25 member 13): citrullinemia, type II, adult-onset (OMIM:603471, 5/19); Citrullinemia type II (ORPHA:247585, occasional)
- SLC37A4 (solute carrier family 37 member 4): glycogen storage disease Ib (OMIM:232220); Glycogen storage disease due to glucose-6-phosphatase deficiency type Ib (ORPHA:79259, frequent)
- SLC7A7 (solute carrier family 7 member 7): Lysinuric protein intolerance (ORPHA:470, occasional); lysinuric protein intolerance (OMIM:222700)
- SMARCAL1 (SNF2 related chromatin remodeling annealing helicase 1): Schimke immuno-osseous dysplasia (ORPHA:1830, very rare)
- SPINK1 (serine peptidase inhibitor Kazal type 1): hereditary chronic pancreatitis (OMIM:167800)
- STAT4 (signal transducer and activator of transcription 4): Behçet disease (ORPHA:117, occasional)
- STUB1 (STIP1 homology and U-box containing protein 1): Autosomal recessive cerebellar ataxia due to STUB1 deficiency (ORPHA:412057, very rare)
- TCF4 (transcription factor 4): Primary sclerosing cholangitis (ORPHA:171, occasional)
- TGFB1 (transforming growth factor beta 1): cystic fibrosis (OMIM:219700, 2/21)
- TKFC (triokinase and FMN cyclase): triokinase and FMN cyclase deficiency syndrome (OMIM:618805, 1/4)
- TLR4 (toll like receptor 4): Behçet disease (ORPHA:117, occasional)
- UBAC2 (UBA domain containing 2): Behçet disease (ORPHA:117, occasional)
- UQCRH (ubiquinol-cytochrome c reductase hinge protein): mitochondrial complex III deficiency, nuclear type 11 (OMIM:620137, 1/2)

Genes in whose patients this phenotype was looked for and not seen (1):
- GPIHBP1 : hyperlipoproteinemia, type 1D (OMIM:615947, 0/1)

Further genes annotated to more specific terms (35):
AGPAT2 APOE ASL BSCL2 CAV1 CCDC47 CPA1 CYBC1 GCGR GK GPIHBP1 HMGCL IVD KLF1 LPL MT-CO1 MT-CO2 MT-CO3 MT-ND1 MT-ND4 MT-ND5 MT-ND6 MT-TF MT-TH MT-TL1
MT-TQ MT-TS1 MT-TS2 MT-TW NOTCH3 NSMCE2 RNU7-1 TRPV6 WDR83OS XPNPEP3
